# positive regulation of cell cycle process (GO:0090068)

Organism: Drosophila melanogaster
Source: FlyEnrichr library GO Biological Process 2018
Set type: genes annotated to a Gene Ontology biological process

Genes (12):
Gen, Fen1, ssp, mus201, Lam, CG31612, PolE2, foxo, otu, SuUR, Mgtor, dpn
